# regulation of L-arginine import across plasma membrane

Organism: Rattus norvegicus
Source: Gene Ontology annotations
Aspect: biological process
Evidence codes: IDA direct assay

Any process that modulates the frequency, rate or extent of L-arginine import across plasma membrane.

Genes annotated directly (2):
- Arg2 (arginase 2): involved in, IDA PMID:11120661
- Arg1 (arginase 1): involved in, IDA PMID:11120661

Further genes annotated to more specific terms (1):
Agt

Identifier: GO:1905541
Synonyms: regulation of L-arginine import into cell
Parent terms: is a regulation of amino acid import across plasma membrane; is a regulation of organic acid transport
Regulates: regulates L-arginine import across plasma membrane
Child terms with annotated genes: positive regulation of L-arginine import across plasma membrane (1)
